# CLK2 (CDC like kinase 2)

Organism: Homo sapiens
Source: KEA3, PhosphoSitePlus 2021 library
Content: substrates from PhosphoSitePlus

Substrates (2):
PTPN1, PAGE4
